Organism: Mus musculus
Source: MSigDB 2026.2.Mm, Mammalian Phenotype Ontology

Members (5):
Kitl, Sqstm1, Tes, Ttc7, Vsig10l

Gene set: MP_ABNORMAL_FORESTOMACH_MORPHOLOGY
any structural anomaly of the distinct rodent non-glandular region of the stomach which is demarcated from the glandular stomach by the limiting ridge (margo plicatus); the forestomach accounts for about 60% (rat) and 70% (mouse) of the stomach volume and receives the esophagus at the cardiac antrum; the wall of the forestomach consists of, from inside to outside, stratified squamous epithelium, the lamina propria (epithelium and lamina propria form the mucosa), the muscularis mucosae, the submucosa, the muscularis interna and externa (inner circular and outer longitudinal layers of smooth muscle), and the serosa
Exact source: MP:0010784
